Gene set: Human parechovirus 8 VP1
Species: Homo sapiens
Database: Enrichr library Virus-Host PPI P-HIPSTer 2020
Set type: human proteins that interact, or are predicted to interact, with a virus or viral protein
Resource: http://phipster.org/

Genes (18):
- ATM (ATM serine/threonine kinase)
- BRCA1 (BRCA1 DNA repair associated)
- CD8A (CD8 subunit alpha)
- ESR1 (estrogen receptor 1)
- FN1 (fibronectin 1)
- GRB2 (growth factor receptor bound protein 2)
- NPM1 (nucleophosmin 1)
- PFAS (phosphoribosylformylglycinamidine synthase)
- SFN (stratifin)
- SRC (SRC proto-oncogene, non-receptor tyrosine kinase)
- STAT1 (signal transducer and activator of transcription 1)
- STAT3 (signal transducer and activator of transcription 3)
- YWHAB (tyrosine 3-monooxygenase/tryptophan 5-monooxygenase activation protein beta)
- YWHAE (tyrosine 3-monooxygenase/tryptophan 5-monooxygenase activation protein epsilon)
- YWHAG (tyrosine 3-monooxygenase/tryptophan 5-monooxygenase activation protein gamma)
- YWHAH (tyrosine 3-monooxygenase/tryptophan 5-monooxygenase activation protein eta)
- YWHAQ (tyrosine 3-monooxygenase/tryptophan 5-monooxygenase activation protein theta)
- YWHAZ (tyrosine 3-monooxygenase/tryptophan 5-monooxygenase activation protein zeta)
